# mir383

Organism: Homo sapiens
Source: Harmonizome dataset GeneRIF Biological Term Annotations
Set type: biological term
Association: gene-biological term associations from literature-supported statements describing functions of genes
Measurement: association by literature curation

microRNA 383. microRNAs (miRNAs) are short (20-24 nt) non-coding RNAs that are involved in post-transcriptional regulation of gene expression in multicellular organisms by affecting both the stability and translation of mRNAs. miRNAs are transcribed by RNA polymerase II as part of capped and polyadenylated primary transcripts (pri-miRNAs) that can be either protein-coding or non-coding. The primary transcript is cleaved by the Drosha ribonuclease III enzyme to produce an approximately 70-nt stem-loop precursor miRNA (pre-miRNA), which is further cleaved by the cytoplasmic Dicer ribonuclease to generate the mature miRNA and antisense miRNA star (miRNA*) products. The mature miRNA is incorporated into a RNA-induced silencing complex (RISC), which recognizes target mRNAs through imperfect base pairing with the miRNA and most commonly results in translational inhibition or destabilization of the target mRNA. The RefSeq represents the predicted microRNA stem-loop. [provided by RefSeq, Sep 2009] (NCBI Entrez Gene Database, 494332)

Genes (5):
- PRDX3 (peroxiredoxin 3)
- MIR383 (microRNA 383)
- CCND1 (cyclin D1)
- PPP1R10 (protein phosphatase 1 regulatory subunit 10)
- IGF1R (insulin like growth factor 1 receptor)
